CAOV3
Homo sapiens, Harmonizome dataset Achilles Cell Line Gene Essentiality Profiles

Set type: cell line
Association: gene-cell line associations by sensitivity of cell line to gene knockdown
Measurement: relative cell proliferation

Increased fitness (172):
SPCS2 DDX5 OSR1 FOSB ALYREF DKK3 RPS9 TRIP13 ZNF628 PAQR8 MIB2 POC1A GAK BIRC6 ZNF813 MYC FAU RPTOR KAT2B MMP14 CD34 RPS6KA1 RBM22 RLIM ZNF195
SUPT16H REEP6 PHAX SKA2 DDR2 LOC100506859 HOXD13 ZNRF2 DDX41 PLIN3 POC1B-GALNT4 PPFIA3 NUDT13 EBF1 INHBB EXOSC8 AKAP3 ABLIM1 CD46 ZNF584 KHSRP PRSS36 ZNF468 BMPR2 MYLK3
NCOR1 CTR9 UBE4B HSD17B14 QARS CYB5R3 TNS3 ERI1 QRSL1 OR1G1 ADAM21 H4C16 SNRPB OR4D1 RNF217 TRPV2 SLC39A10 WDR33 GNPAT SPRYD7 G3BP2 ORM2 UBB TSN ZNF497
HOXB4 SLC22A13 TBP MIS18BP1 PHOX2A ZNF490 GPBAR1 FUBP1 POP7 FXYD7 MYL4 REG1B MYL12B WBP11 ACP6 C8G ZNF595 MCTP1 NRIP1 SCO2 GAPDH SLC39A12 HSD17B1 CIAO1 BRIP1
F2RL1 TP53BP1 HOXC11 SLC10A2 PROKR2 ENTPD5 TWF2 PRSS55 SLU7 EIF3H IL26 NOX4 OR10R2 RNF144A GGTLC1 RPL6 MTHFR TAS2R1 ZNF566 PPFIA2 OR51V1 PRKG2 RNF40 ARHGDIG GYS2
TIRAP SLC16A9 ATXN3 MTOR RBM19 ECE1 ZKSCAN4 HMGN1 MXI1 CRELD2 ACTL6A LPAR1 OR3A3 TRPV5 COX7B2 MYH7 CCL14 SLC2A9 FRAS1 ADGRE2 RET POR ATP5F1EP2 TAF1A PTPN6
CYC1 PAX9 RHEB REXO2 MYL12A OR2T5 ECHS1 SREBF1 SMS FBN2 SPNS1 TRMT1 OR51T1 MYB GAL POLR2C OXSR1 HLA-DMB SNRPD1 PPP1R1A ACSL4 GAMT

Decreased fitness (155):
U2AF1L4, SHOX, DPP4, TRPC3, ZNF791, FOXI1, EGLN2, APOA5, VN1R1, ZNF737, RRAGA, CSTB, GUCA2A, VAMP7, CPA4, CD151, ACAA1, P2RY8, MCTS1, UGT2A1, MPPE1, RNF113A, TRPC4, ZMYM1, GPR78,
MAPRE2, CD109, DLD, TSPOAP1, DNAI1, CCNT2, ICAM5, SLC2A3, FBXL2, CELSR1, KCNJ9, PEBP1, NR6A1, NUDT6, DLX3, PPM1G, BDH2, PPFIBP1, TGIF1, TAP2, FGFR3, ZNF624, CNNM4, PRKCQ, PEBP4,
PDE6B, CLASP1, XYLB, PRKD1, RGS11, ARHGEF25, UBA3, CLDN3, NHERF2, ETV1, DBNL, ABHD2, FARS2, SSX1, IGFBP5, HOXA6, FZD4, JAG2, LYAR, APLP1, PIN1P1, H1-2, MGP, PFKFB3, PRKD3,
SNRPE, P2RY13, ZNFX1, OR10S1, GPX5, CAMK1D, ZNF688, ADIPOR2, RNF19B, ZNF275, CD36, CDO1, SFXN1, CHST12, ZP3, LRP6, ARL1, ARAP1, SSX6P, SLC1A7, SYT4, ATIC, COPA, PPM1A, SSX3,
MAPK1, KIF20A, MLEC, BTG2, CLDN8, MFSD11, CRYBB1, NAE1, ADCY2, ACSM1, MVD, CCKBR, EXOSC2, SOS2, FN3K, BBOX1, ERCC6L, NECAB2, SLC37A2, DDX3X, NAA25, PCK1, PTPRU, SMAD9, MAP3K13,
TRIML1, LIPE, EPB41, HSD11B1L, TRIM25, CDC7, NTF3, MOS, IRF6, MDC1, CRELD1, RDH8, AADAC, ABCD3, PLOD3, SLC13A1, USP17L4, TMF1, SLC25A33, SOX18, MAT1A, CEBPD, MFAP1, ZNF579, TAS2R31,
LTBR, ANXA3, KLF6, HARS1, ZNF84
